Relations of Homo sapiens GTF3C1 in curated interaction databases, through Pathway Commons

GTF3C1 interacts with AGO1 (IntAct) [PMID 17932509]; AGTRAP (IntAct/BioGRID) [PMID 25416956]; AKTIP (IntAct/BioGRID/HPRD) [PMID 16169070]; APEX1 (BioGRID) [PMID 34079125]; ASCC2 (IntAct/BioGRID/HPRD) [PMID 16169070]; ASF1A (BioGRID) [PMID 23602572]; AURKAIP1 (IntAct/BioGRID) [PMID 29568061]; AURKB (IntAct/BioGRID) [PMID 32707033]; BAP1 (BioGRID) [PMID 35446349]; BARD1 (BioGRID) [PMID 22990118]; BCR (BioGRID) [PMID 36736316]; BIRC3 (BioGRID) [PMID 30948266]; BMI1 (BioGRID) [PMID 24457600]; BRD3 (BioGRID) [PMID 30554943]; BRD4 (BioGRID) [PMID 32416067]; BRDT (BioGRID) [PMID 30554943]; BRF1 (HPRD) [PMID 12711686]; C1QBP (IntAct) [PMID 28565870]; CASQ2 (BioGRID) [PMID 26186194, 33961781]; CBX1 (BioGRID) [PMID 35271311]; CBX3 (BioGRID) [PMID 34079125]; CBX6 (BioGRID) [PMID 33961781]; CCDC8 (BioGRID) [PMID 24711643]; CCND1 (BioGRID) [PMID 21654808]; CCNF (BioGRID) [PMID 36114006].
GTF3C1 interacts with CD44 (IntAct/BioGRID) [PMID 28514442, 33961781]; CD74 (IntAct/BioGRID) [PMID 30833792]; CDC14A (BioGRID) [PMID 28675297]; CDC34 (BioGRID) [PMID 29564676]; CDK7 (IntAct/BioGRID) [PMID 29568061]; CDK8 (IntAct/BioGRID) [PMID 29568061]; CENPA (BioGRID) [PMID 34079125]; CFH (BioGRID) [PMID 34943047]; CHCHD2 (BioGRID) [PMID 33961781]; CHN1 (IntAct/BioGRID/HPRD) [PMID 16169070]; CIC (BioGRID) [PMID 29844126]; CLUAP1 (BioGRID) [PMID 29615496]; CMTM5 (IntAct/BioGRID) [PMID 25416956]; COIL (BioGRID) [PMID 34079125]; CPE (IntAct/BioGRID/HPRD) [PMID 16169070]; CPNE4 (BioGRID) [PMID 33961781]; CRYBA4 (BioGRID) [PMID 33961781]; CSNK1E (IntAct/BioGRID) [PMID 21900206]; CSNK2A2 (IntAct/BioGRID) [PMID 32707033]; CUL3 (BioGRID) [PMID 35563538]; CUL9 (BioGRID) [PMID 33961781]; DDRGK1 (BioGRID) [PMID 32807901]; DEDD (HPRD) [PMID 11965497]; DHX15 (BioGRID) [PMID 22939629]; DOT1L (BioGRID) [PMID 35850772].
GTF3C1 interacts with DUSP15 (BioGRID) [PMID 28675297]; EDF1 (IntAct/BioGRID) [PMID 30021884]; EED (BioGRID) [PMID 24457600]; EEF1AKMT3 (BioGRID) [PMID 33961781]; EGLN3 (BioGRID) [PMID 26972000]; ELAVL1 (BioGRID) [PMID 19322201]; EP300 (BioGRID) [PMID 18644873]; ESR2 (IntAct) [PMID 21182203, 25604459]; ETV3 (IntAct/BioGRID) [PMID 35140242]; EZH2 (IntAct/BioGRID/HPRD) [PMID 16169070, 27634302]; FBL (IntAct/BioGRID) [PMID 26186194, 28514442, 29568061, 33961781]; FBXO32 (BioGRID) [PMID 33462405]; FBXW7 (BioGRID) [PMID 33658012]; FEV (IntAct/BioGRID) [PMID 35140242]; FGFBP1 (BioGRID) [PMID 33961781]; FGFR3 (IntAct/BioGRID/HPRD) [PMID 16169070]; FOXB1 (IntAct/BioGRID) [PMID 25609649]; FOXJ2 (IntAct/BioGRID) [PMID 25609649]; FOXL1 (IntAct/BioGRID) [PMID 25609649]; FOXQ1 (IntAct/BioGRID) [PMID 25609649]; FZR1 (BioGRID) [PMID 33306668]; GATA4 (BioGRID) [PMID 35182466]; GPR156 (IntAct/BioGRID) [PMID 28514442, 33961781]; GTF3A (HPRD) [PMID 12711686]; GTF3C2 (IntAct/DIP/BioGRID/HPRD) [PMID 7729686, 9660958, 17409385, 20543138, 22939629, 33961781 and 1 more].
GTF3C1 interacts with GTF3C3 (IntAct/BioGRID) [PMID 17409385, 22939629, 26344197, 28514442, 33961781, 35831314]; GTF3C4 (IntAct/BioGRID/HPRD) [PMID 10523658, 17409385, 22939629, 33961781, 35831314]; GTF3C5 (IntAct/BioGRID) [PMID 17409385, 22939629, 26344197, 35831314]; GTF3C6 (IntAct/BioGRID) [PMID 17409385, 22939629, 35831314]; H2AC4 (BioGRID) [PMID 27248496]; H2AC8 (BioGRID) [PMID 27248496]; H2AX (BioGRID) [PMID 28242625]; H2BC10 (BioGRID) [PMID 34079125]; H2BC4 (BioGRID) [PMID 34079125]; H2BC6 (BioGRID) [PMID 34079125]; H2BC7 (BioGRID) [PMID 34079125]; H2BC8 (BioGRID) [PMID 34079125]; H3-3A (BioGRID) [PMID 36089195]; H3-3B (BioGRID) [PMID 36089195]; H3C1 (IntAct/BioGRID) [PMID 29568061, 34079125, 36089195]; H3C10 (IntAct/BioGRID) [PMID 29568061, 34079125, 36089195]; H3C11 (IntAct/BioGRID) [PMID 29568061, 34079125, 36089195]; H3C12 (IntAct/BioGRID) [PMID 29568061, 34079125, 36089195]; H3C2 (IntAct/BioGRID) [PMID 29568061, 34079125, 36089195]; H3C3 (IntAct/BioGRID) [PMID 29568061, 34079125, 36089195]; H3C4 (IntAct/BioGRID) [PMID 29568061, 34079125, 36089195]; H3C6 (IntAct/BioGRID) [PMID 29568061, 34079125, 36089195]; H3C7 (IntAct/BioGRID) [PMID 29568061, 34079125, 36089195]; H3C8 (IntAct/BioGRID) [PMID 29568061, 34079125, 36089195]; H4C1 (BioGRID) [PMID 27248496, 30804502].
GTF3C1 interacts with H4C11 (BioGRID) [PMID 27248496, 30804502]; H4C12 (BioGRID) [PMID 27248496, 30804502]; H4C13 (BioGRID) [PMID 27248496, 30804502]; H4C14 (BioGRID) [PMID 27248496, 30804502]; H4C15 (BioGRID) [PMID 27248496, 30804502]; H4C16 (BioGRID) [PMID 27248496, 30804502]; H4C2 (BioGRID) [PMID 27248496, 30804502]; H4C3 (BioGRID) [PMID 27248496, 30804502]; H4C4 (BioGRID) [PMID 27248496, 30804502]; H4C5 (BioGRID) [PMID 27248496, 30804502]; H4C6 (BioGRID) [PMID 27248496, 30804502]; H4C8 (BioGRID) [PMID 27248496, 30804502]; H4C9 (BioGRID) [PMID 27248496, 30804502]; HGH1 (IntAct/BioGRID/HPRD) [PMID 16169070]; HIRA (BioGRID) [PMID 23602572]; HNRNPL (BioGRID) [PMID 28611215]; HNRNPM (BioGRID) [PMID 22939629]; HNRNPR (BioGRID) [PMID 22939629]; HNRNPU (BioGRID) [PMID 22939629]; HTRA2 (IntAct/BioGRID) [PMID 31617661]; IGFBP3 (IntAct/BioGRID/HPRD) [PMID 16169070]; IL7R (BioGRID) [PMID 33961781]; INTU (IntAct/BioGRID) [PMID 28514442]; JUN (IntAct) [PMID 25609649]; KBTBD7 (IntAct/BioGRID) [PMID 20562859].
GTF3C1 interacts with KDM5C (BioGRID) [PMID 33961781]; KLF12 (IntAct/BioGRID) [PMID 35140242]; KLF16 (IntAct/BioGRID) [PMID 35140242]; KLF6 (IntAct/BioGRID/HPRD) [PMID 16169070]; LIN28A (IntAct) [PMID 34816099]; MACROH2A1 (BioGRID) [PMID 28242625]; MAD2L2 (BioGRID) [PMID 30154076]; MAGEA4 (BioGRID) [PMID 25416956]; MAPK10 (IntAct/BioGRID/HPRD) [PMID 16169070]; MAST1 (IntAct/BioGRID) [PMID 32707033]; MATR3 (BioGRID) [PMID 29884807]; MDC1 (IntAct/BioGRID) [PMID 29656893]; MEN1 (BioGRID) [PMID 35850772]; MINDY4 (BioGRID) [PMID 29795372]; MKI67 (IntAct/BioGRID) [PMID 26949251]; MOB3C (BioGRID) [PMID 37536630]; MTOR (BioGRID) [PMID 20543138]; MYC (IntAct/BioGRID) [PMID 17314511, 29467282, 30415952, 36424410]; MYCN (BioGRID) [PMID 35013218]; NCL (BioGRID) [PMID 27049334]; NCSTN (BioGRID) [PMID 22939629]; NEUROG3 (BioGRID) [PMID 33961781]; NFIX (IntAct/BioGRID) [PMID 35140242]; NFKB2 (IntAct) [PMID 14743216]; NHLH2 (BioGRID) [PMID 33961781].
GTF3C1 interacts with NOLC1 (BioGRID) [PMID 22939629]; NPM1 (BioGRID) [PMID 35271311]; NRDC (BioGRID) [PMID 35831314]; NTRK1 (BioGRID) [PMID 25921289]; OBSL1 (BioGRID) [PMID 24711643]; PARP1 (BioGRID) [PMID 34079125]; PAX6 (IntAct/BioGRID) [PMID 35140242]; PHB1 (BioGRID) [PMID 19725029, 27025967]; PHGDH (BioGRID) [PMID 22939629]; PLEKHA4 (BioGRID) [PMID 31091453]; PLK1 (IntAct/BioGRID) [PMID 32707033]; PNMA2 (BioGRID) [PMID 33961781]; PNMA5 (BioGRID) [PMID 33961781]; POLR1E (BioGRID) [PMID 34079125]; POLR1G (BioGRID) [PMID 22939629, 34079125]; POLR2F (IntAct/BioGRID) [PMID 26496610]; POLR3C (BioGRID) [PMID 10373544]; PRKN (BioGRID) [PMID 35256949, 35509820]; PRPF38A (IntAct/BioGRID) [PMID 16169070]; PSKH1 (IntAct/BioGRID) [PMID 32707033]; PSKH2 (IntAct/BioGRID) [PMID 32707033]; PTGES3 (BioGRID) [PMID 33961781, 35271311]; RARA (BioGRID) [PMID 35271311]; RBM23 (BioGRID/HPRD) [PMID 16169070]; RBM4B (BioGRID) [PMID 33961781].
GTF3C1 interacts with RCHY1 (BioGRID) [PMID 34091597]; RECQL4 (BioGRID) [PMID 29229926]; RHOBTB1 (BioGRID) [PMID 31871319]; RICTOR (BioGRID) [PMID 35973513]; RNF113A (BioGRID) [PMID 35819319]; RNF123 (BioGRID) [PMID 29676528]; RNF2 (BioGRID) [PMID 24457600]; RNPS1 (BioGRID) [PMID 33961781]; RPL13 (BioGRID) [PMID 26186194, 33961781]; RPL27A (BioGRID) [PMID 33961781]; RPL28 (BioGRID) [PMID 33961781]; RPL4 (BioGRID) [PMID 33961781]; RPS2 (BioGRID) [PMID 26186194, 33961781]; RPTOR (BioGRID) [PMID 20543138]; RRP1B (IntAct) [PMID 20926688]; S100A9 (BioGRID) [PMID 22939629]; SAP18 (BioGRID) [PMID 22939629]; SDC2 (IntAct/BioGRID) [PMID 28514442, 33961781]; SDC4 (BioGRID) [PMID 33961781]; SENP3 (BioGRID) [PMID 33961781]; SEPTIN2 (BioGRID) [PMID 22939629]; SEPTIN7 (BioGRID) [PMID 22939629]; SIRT6 (BioGRID) [PMID 34244565]; SIRT7 (BioGRID) [PMID 22586326]; SKAP1 (BioGRID) [PMID 26186194].
GTF3C1 interacts with SLFN11 (BioGRID) [PMID 33536335]; SMARCAD1 (BioGRID) [PMID 21549307]; SMC3 (BioGRID) [PMID 31010829]; SNRNP70 (BioGRID) [PMID 29802200]; SNRPA1 (BioGRID) [PMID 22939629]; SNU13 (IntAct/BioGRID/HPRD) [PMID 16169070]; SNW1 (IntAct) [PMID 20467437]; SOX2 (BioGRID) [PMID 34732716]; SPANXN2 (BioGRID) [PMID 33961781]; SQSTM1 (IntAct) [PMID 20562859]; SRSF5 (BioGRID) [PMID 22939629]; SRSF7 (BioGRID) [PMID 22939629]; STAG2 (BioGRID) [PMID 31010829]; STX6 (IntAct/BioGRID) [PMID 26186194, 28514442, 33961781]; SUB1 (BioGRID/HPRD) [PMID 9660958, 35831314]; SUMO2 (BioGRID) [PMID 32786267]; SUPT5H (IntAct/HPRD) [PMID 16169070]; SUZ12 (BioGRID) [PMID 27634302]; SYK (IntAct/BioGRID) [PMID 32707033]; TBC1D17 (IntAct/BioGRID/HPRD) [PMID 16169070]; TERF2IP (BioGRID) [PMID 34079125]; TGOLN2 (BioGRID) [PMID 35696571]; TIPARP (BioGRID) [PMID 35439318]; TLX2 (IntAct/BioGRID) [PMID 35140242]; TMED10 (HPRD) [PMID 16169070].
GTF3C1 interacts with TOP1 (BioGRID) [PMID 9660958, 35831314]; TP53BP1 (IntAct/BioGRID) [PMID 29656893]; TRIM28 (BioGRID) [PMID 29955894]; TRIM52 (BioGRID) [PMID 33961781]; TRIM67 (BioGRID) [PMID 36215168]; UBE3A (BioGRID) [PMID 26506232]; UBN1 (BioGRID) [PMID 23602572]; UBXN6 (BioGRID) [PMID 33961781]; UFL1 (BioGRID) [PMID 32807901]; USF1 (BioGRID) [PMID 17846119, 21653943]; USP39 (BioGRID) [PMID 22939629]; VCP (BioGRID) [PMID 23383273]; VIRMA (BioGRID) [PMID 29507755]; WDR76 (BioGRID) [PMID 27248496, 31353912]; WEE2-AS1 (BioGRID) [PMID 36168628]; WWP2 (BioGRID) [PMID 31048545]; YY1 (IntAct/BioGRID) [PMID 35140242]; ZBTB38 (BioGRID) [PMID 29490077]; ZBTB7A (BioGRID) [PMID 26446488]; ZC3H10 (BioGRID) [PMID 33961781]; ZCCHC10 (BioGRID) [PMID 33961781]; ZMYM2 (BioGRID) [PMID 32891193]; ZNF330 (BioGRID) [PMID 34079125]; ZNF668 (BioGRID) [PMID 33961781]; ZNF764 (IntAct/BioGRID) [PMID 28514442, 33961781].
GTF3C1 interacts with ZNF785 (IntAct/BioGRID) [PMID 28514442, 33961781]; ZRANB1 (BioGRID) [PMID 35944360].
GTF3C1 is in a complex with BDP1 (CORUM) [PMID 12711686]; BRF1 (CORUM) [PMID 12711686]; GTF3A (CORUM) [PMID 12711686]; GTF3C2 (IntAct/CORUM) [PMID 9660958, 10373544, 12711686, 14681455, 17409385, 30053100 and 1 more]; GTF3C3 (IntAct/CORUM) [PMID 9660958, 10373544, 12711686, 14681455, 17409385, 30053100 and 1 more]; GTF3C4 (IntAct/CORUM) [PMID 9660958, 10373544, 12711686, 14681455, 17409385, 30053100 and 1 more]; GTF3C5 (IntAct/CORUM) [PMID 9660958, 10373544, 12711686, 14681455, 17409385, 30053100 and 1 more]; GTF3C6 (IntAct) [PMID 14681455, 17409385, 30053100, 37418517]; SUB1 (CORUM) [PMID 9660958]; TBP (CORUM) [PMID 12711686]; TOP1 (CORUM) [PMID 9660958].